microRNA set: [heparan sulfate]-glucosamine N-sulfotransferase activity (GO:0015016)
Species: Homo sapiens
Database: miEAA, GO Annotations indirect mature

microRNAs (68):
- hsa-miR-378f
- hsa-miR-193b-3p
- hsa-miR-378d
- hsa-miR-378c
- hsa-miR-4643
- hsa-miR-296-3p
- hsa-miR-4768-3p
- hsa-miR-200a-3p
- hsa-miR-548c-3p
- hsa-miR-548l
- hsa-miR-665
- hsa-miR-4433a-3p
- hsa-miR-526b-5p
- hsa-miR-1306-5p
- hsa-miR-4789-3p
- hsa-miR-216a-3p
- hsa-miR-378a-3p
- hsa-miR-3127-3p
- hsa-miR-410-3p
- hsa-miR-302c-5p
- hsa-miR-422a
- hsa-miR-128-3p
- hsa-miR-889-5p
- hsa-miR-7974
- hsa-miR-548t-5p
- hsa-miR-516b-5p
- hsa-miR-548az-5p
- hsa-miR-3664-3p
- hsa-miR-24-3p
- hsa-miR-331-3p
- hsa-miR-1277-5p
- hsa-miR-5706
- hsa-miR-1268a
- hsa-miR-141-3p
- hsa-miR-1537-5p
- hsa-miR-466
- hsa-miR-4690-5p
- hsa-miR-941
- hsa-miR-6756-3p
- hsa-miR-484
- hsa-miR-378h
- hsa-miR-92a-3p
- hsa-miR-6736-3p
- hsa-miR-4268
- hsa-miR-5011-5p
- hsa-miR-876-3p
- hsa-miR-378i
- hsa-miR-1972
- hsa-miR-4267
- hsa-miR-4687-3p
- hsa-miR-335-5p
- hsa-miR-3681-3p
- hsa-miR-375-3p
- hsa-miR-548n
- hsa-miR-190a-3p
- hsa-miR-4782-5p
- hsa-miR-7977
- hsa-miR-4528
- hsa-miR-4789-5p
- hsa-miR-378e
- hsa-let-7e-5p
- hsa-miR-378b
- hsa-miR-1299
- hsa-miR-191-5p
- hsa-miR-4638-3p
- hsa-miR-1268b
- hsa-miR-323a-5p
- hsa-miR-4695-5p
